Serendipita indica DSM 11827: curated Gene Ontology annotations
Source: UniProt-GOA
Evidence codes: IDA direct assay; ISS sequence or structural similarity

plasma membrane (cellular component, GO:0005886)
- PIIN_08131 (Inorganic phosphate transporter PHO84): located in, ISS

phosphate ion binding (molecular function, GO:0042301)
- PIIN_08131: enables, IDA PMID:39089400

phosphate transmembrane transporter activity (molecular function, GO:0005315)
- PIIN_08131: enables, IDA PMID:39089400

phosphate ion transmembrane transport (biological process, GO:0035435)
- PIIN_08131: involved in, IDA PMID:39089400
